Organism: Homo sapiens
Source: Harmonizome dataset DISEASES Text-mining Gene-Disease Association Evidence Scores
Set type: disease
Association: gene-disease associations from automated text-mining of biomedical literature
Measurement: association by text-mining

Genes (2):
- RAET1E (retinoic acid early transcript 1E)
- TNF (tumor necrosis factor)

Gene list: basidiobolomycosis
A subcutaneous mycosis that involves a chronic inflammatory or granulomatous fungal infection of the subcutaneous tissue of the limbs, chest, back or buttocks caused by Basidiobolus ranarum. Lesions appear as subcutaneous nodules which develop into massive, firm, indurated, painless swellings which are freely movable over the underlying muscle, but are attached to the skin which may become hyperpigmented but not ulcerated. (Human Disease Ontology, DOID_0050278)
